Organism: Drosophila melanogaster
Source: TargetScan Fly 7.2
Method: predicted from conserved seed matches in 3' UTRs; 8mer sites are usually the strongest, then 7mer-m8 and 7mer-A1

Predicted targets whose best site is 7mer-a1 (310):
mGluR, CG17193, RalGPS, Syn, CG42523, CG32772, CG8944, ttv, CG11406, Oct-TyrR, fog, sty, pre-mod(mdg4)-J, Ythdc1, Dab, CG16826, CG14459, Ms, sws, Ntan1, cert, inaF-D, CG34106, Hrb27C, CG2217,
kay, CG7990, Bicra, shakB, dpr1, Kdsr, CG32568, CG30083, dao, Pex11c, CG10384, jim, l(3)neo38, CG5938, tyf, acj6, trbl, Ggamma30A, Tao, RpS9, CARPB, CG11768, Sfp38D, wg, cv-2,
gol, HtrA2, CG43231, Rh50, CG13220, Clc, ple, tei, CG14269, sm, Or43a, Hil, CG16758, CG32333, DAAM, mld, CG13559, WASp, cm, Csp, unc-104, mura, Cyp6a18, Psf3, lov,
naz, dah, CG32100, pre-mod(mdg4)-L, oc, wit, CG31870, vir-1, roq, crol, Slh, orb, wmd, CG32647, CG10175, CG15465, CG13375, CG43658, Klp10A, RluA-2, CG31869, Dgk, ctp, CG43366, CanA-14F,
eIF2Bdelta, fend, CG43393, NetB, CG31808, CG17290, Atet, Sos, Pp2A-29B, CG33307, Galphas, CG42705, CG32651, CG3704, Delta, corto, emc, lqfR, Su(dx), inaE, CG34167, nAChRalpha1, mam, Unc-76, brp,
jagn, CG7530, CG10555, Adar, msl-1, CG1764, CG43689, Cpr72Ec, fred, Atg13, CG6765, nudC, kairos, RhoGDI, Fas1, CG31323, Drep2, so, CG32195, CG34377, CG1208, Mkk4, Mid1, DIP-zeta, CG31678,
psq, aralar1, yata, CG46321, Pdp1, CheA86a, CG14006, CG32264, CG32236, alka, olf413, Con, sif, CG42260, tmod, CG5174, AstC-R2, robo1, spoon, CG8654, CG2811, Cyp312a1, pre-mod(mdg4)-P, CG17385, tai,
simj, Itgbn, CanB, Gale, pre-mod(mdg4)-K, CG14478, Vha26, nes, CG45049, mei-P26, org-1, beat-IIIa, rudhira, Ac76E, rdgB, ninaE, Osi15, Sik2, CG46320, CG17075, lap, if, Tango11, Kul, kek6,
CG9132, Teh1, CG13723, Psa, CG6686, lolal, CG8065, vvl, CG33298, CG46313, Idgf4, Src64B, Atf3, TP53INP, Octbeta2R, nAChRalpha6, Dpck, CG2608, sick, UbcE2H, CG3358, Ubr1, tup, CG12912, Syngr,
Vang, nAChRalpha3, Slob, Lst8, Glut4EF, osp, CG43759, CG10035, CG14369, scyl, insc, bma, CG46280, TkR86C, Act5C, dpr2, Notum, CG12702, GatB, ric8a, CG14253, Fbl6, Gclc, mi, trv,
uif, CG43901, slpr, Rbp6, CG4238, CG30177, Diedel3, SerRS-m, tim, Rnb, Rbfox1, dpr6, Doa, CG44422, Ypel, Reps, dpr3, Teh2, Hr3, sim, mdy, CG2321, CG42831, CG8379, Cow,
CG7781, shep, eIF1A, Arp2, Cbl, pHCl-1, RhoGAP92B, grn, CG11030, SppL, Br140, CG7692, para, crp, xmas, CG34208, wnd, Idgf3, nAChRbeta1, CG43168, trc, side, Atpalpha, Vta1, chinmo,
CG18480, CG5521, CG12744, Ubx, Phs, Octalpha2R, CG15814, CG12236, Mst84B, fne

Predicted targets whose best site is 7mer-m8 (58):
- scrt (scratch)
- CG34133 (uncharacterized protein)
- CG7330 (uncharacterized protein)
- MetRS-m (Methionyl-tRNA synthetase, mitochondrial)
- chk (chaski)
- CG14961 (uncharacterized protein)
- jumu (jumeau)
- CG13117 (uncharacterized protein)
- Dscam1 (Down syndrome cell adhesion molecule 1)
- CG15278 (uncharacterized protein)
- CG1677 (uncharacterized protein)
- CG12347 (uncharacterized protein)
- loaf (lost and found)
- MTA1-like (Metastasis associated 1-like)
- cg (combgap)
- dpy (dumpy)
- Ric (Ras-related protein interacting with calmodulin)
- CG13066 (uncharacterized protein)
- sqd (squid)
- spg (sponge)
- CG10211 (uncharacterized protein)
- lqf (liquid facets)
- CG17230 (uncharacterized protein)
- Mp (Multiplexin)
- Dop1R1 (Dopamine 1-like receptor 1)
- Ppa (Partner of paired)
- Stat92E (Signal-transducer and activator of transcription protein at 92E)
- CG6614 (uncharacterized protein)
- eloF (elongase F)
- CG32532 (uncharacterized protein)
- Ugt36A1 (UDP-glycosyltransferase family 36 member A1)
- SerT (Serotonin transporter)
- NimB1 (Nimrod B1)
- tau (tau)
- Rbm13 (RNA-binding motif protein 13)
- CG4230 (uncharacterized protein)
- Abl (Abl tyrosine kinase)
- CARPA (Carbonic anhydrase-related protein A)
- CG8100 (uncharacterized protein)
- AP-2alpha (Adaptor Protein complex 2, alpha subunit)
- nmo (nemo)
- jp (junctophilin)
- HDAC4 (Histone deacetylase 4)
- wls (wntless)
- Wnk (Wnk kinase)
- mAcon2 (Mitochondrial aconitase 2)
- Rim (Rab3 interacting molecule)
- CG7639 (uncharacterized protein)
- CG17658 (uncharacterized protein)
- CG45092 (uncharacterized protein)
- CG3690 (uncharacterized protein)
- Mur2B (Mucin related 2B)
- CG8369 (uncharacterized protein)
- dpr10 (defective proboscis extension response 10)
- Ugt302K1 (UDP-glycosyltransferase family 302 member K1)
- Archease (archease)
- hth (homothorax)
- CG15096 (uncharacterized protein)

Predicted targets whose best site is 8mer (106):
- AdipoR (Adiponectin receptor)
- AGO1 (Argonaute-1)
- AIF (Apoptosis inducing factor)
- alpha-Est9 (alpha-Esterase-9)
- aPKC (atypical protein kinase C)
- Appl (beta amyloid protein precursor-like)
- Art4 (Arginine methyltransferase 4)
- bc10 (bc10)
- BuGZ (Bub3 interacting GLEBS and Zinc finger domain protein)
- Cam (Calmodulin)
- CASK (CASK)
- Ccdc85 (Ccdc85)
- CG10713 (uncharacterized protein)
- CG12768 (uncharacterized protein)
- CG13739 (uncharacterized protein)
- CG13744 (uncharacterized protein)
- CG13954 (uncharacterized protein)
- CG14718 (uncharacterized protein)
- CG15803 (uncharacterized protein)
- CG17816 (uncharacterized protein)
- CG18135 (uncharacterized protein)
- CG18420 (uncharacterized protein)
- CG2865 (uncharacterized protein)
- CG32694 (uncharacterized protein)
- CG3376 (uncharacterized protein)
- CG3611 (uncharacterized protein)
- CG3713 (uncharacterized protein)
- CG42340 (uncharacterized protein)
- CG43066 (uncharacterized protein)
- CG43732 (uncharacterized protein)
- CG4393 (uncharacterized protein)
- CG44088 (uncharacterized protein)
- CG4502 (uncharacterized protein)
- CG6136 (uncharacterized protein)
- CG7453 (uncharacterized protein)
- CG8303 (uncharacterized protein)
- CG9062 (uncharacterized protein)
- Chc (Clathrin heavy chain)
- d-cup (davis-cup)
- dos (daughter of sevenless)
- drl (derailed)
- dsd (distracted)
- dtn (detonator)
- e(r) (enhancer of rudimentary)
- eIF3d2 (eukaryotic translation initiation factor 3 subunit d2)
- Eip74EF (Ecdysone-induced protein 74EF)
- Evi5 (Ecotropic viral integration site 5)
- Fit2 (Fermitin 2)
- ftz-f1 (ftz transcription factor 1)
- gammaCOP (Coat Protein (coatomer) gamma)
- GATAd (GATAd)
- GluRIB (Glutamate receptor IB)
- Gnpnat (Glucosamine-phosphate N-acetyltransferase)
- HemK1 (HemK methyltransferase 1)
- Hr39 (Hormone receptor-like in 39)
- Hydr1 (alpha/beta hydrolase 1)
- Ip6k (Inositol hexakisphosphate kinase)
- Irk2 (Inwardly rectifying potassium channel 2)
- jing (jing)
- Kank (kank)
- Kap-alpha3 (karyopherin alpha3)
- Krn (Keren)
- m (miniature)
- Naus (Nausicaa)
- nkd (naked cuticle)
- Nop60B (Nucleolar protein at 60B)
- nSMase (neutral sphingomyelinase)
- numb (numb)
- onecut (onecut)
- orb2 (orb2)
- Phm (Peptidylglycine-alpha-hydroxylating monooxygenase)
- phol (pleiohomeotic like)
- pps (protein partner of snf)
- PrBP (Prenyl-binding protein)
- pros (prospero)
- Ptp10D (Protein tyrosine phosphatase 10D)
- pum (pumilio)
- pxb (pxb)
- qless (qless)
- Rbp (RIM-binding protein)
- Rgk3 (Rad, Gem/Kir family member 3)
- RhoGEF64C (Rho guanine nucleotide exchange factor at 64C)
- rib (ribbon)
- rin (rasputin)
- Rm62 (Rm62)
- Rok (Rho kinase)
- rst (roughest)
- Rtnl1 (Reticulon-like1)
- Sec61alpha (Sec61 alpha subunit)
- Septin1 (Septin 1)
- Sesn (Sestrin)
- Snrk (SNF related kinase)
- Snx3 (Sorting nexin 3)
- Spn (Spinophilin)
- stau (staufen)
- stx (stuxnet)
- svp (seven up)
- tap (target of Poxn)
- thw (thawb)
- Tob (Transducer of ERBB2)
- Toll-7 (Toll-7)
- trio (trio)
- unk (unkempt)
- Unr (Upstream of N-ras)
- whd (withered)
- witty (without maturity)

microRNA family: miR-33-5p
